Organism: Homo sapiens
Source: Harmonizome dataset DisGeNET Gene-Disease Associations
Set type: disease
Association: gene-disease associations curated from genetic association studies
Measurement: genetic association by data aggregation from genome-wide association and other genetic association studies

Genes (13):
- TRPA1 (transient receptor potential cation channel subfamily A member 1)
- IBSP (integrin binding sialoprotein)
- VEGFA (vascular endothelial growth factor A)
- NFE2L2 (NFE2 like bZIP transcription factor 2)
- TNF (tumor necrosis factor)
- F2RL1 (F2R like trypsin receptor 1)
- GABPA (GA binding protein transcription factor subunit alpha)
- AKT1 (AKT serine/threonine kinase 1)
- PTGS2 (prostaglandin-endoperoxide synthase 2)
- IL10 (interleukin 10)
- PLXNA2 (plexin A2)
- NR1I2 (nuclear receptor subfamily 1 group I member 2)
- SLC52A1 (solute carrier family 52 member 1)

Gene set: Punctate Inner Choroidopathy
Link: https://www.disgenet.org/browser/0/1/0/C0730321
